Organism: Homo sapiens
Source: miEAA, miRPathDB GO Biological process mature

microRNAs (12):
hsa-miR-1-3p, hsa-miR-106b-3p, hsa-miR-155-5p, hsa-miR-199a-3p, hsa-miR-210-3p, hsa-miR-29b-3p, hsa-miR-3177-3p, hsa-miR-378a-3p, hsa-miR-422a, hsa-miR-425-3p, hsa-miR-96-5p, hsa-miR-99a-5p

microRNA set: oxidation-reduction process
